Organism: Homo sapiens
Source: DisGeNET, all sources
Class: Disease or Syndrome

Score 0.3 or more (12):
CSF3, NFE2L2, CCK, ABCC2, EDN1, GAST, MTHFR, MTR, MYLK, POMC, KEAP1, CHD8

Score 0.1 to 0.3 (5):
AGER, ALDH1A2, CRTC1, LRRC8D, BARX1

Score below 0.1, mostly text-mined (127):
- CPE (carboxypeptidase E)
- TNF (tumor necrosis factor)
- NPR3 (natriuretic peptide receptor 3)
- S100A8 (S100 calcium binding protein A8)
- ACAD8 (acyl-CoA dehydrogenase family member 8)
- CFTR (CF transmembrane conductance regulator)
- CNR1 (cannabinoid receptor 1)
- DPP4 (dipeptidyl peptidase 4)
- FMO3 (flavin containing dimethylaniline monoxygenase 3)
- GP2 (glycoprotein 2)
- GUCY2C (guanylate cyclase 2C)
- HP (haptoglobin)
- IL1A (interleukin 1 alpha)
- IL1B (interleukin 1 beta)
- ABCB1 (ATP binding cassette subfamily B member 1)
- CCL11 (C-C motif chemokine ligand 11)
- TGFB1 (transforming growth factor beta 1)
- NOD2 (nucleotide binding oligomerization domain containing 2)
- PARP1 (poly(ADP-ribose) polymerase 1)
- AFP (alpha fetoprotein)
- NR0B1 (nuclear receptor subfamily 0 group B member 1)
- APOA1 (apolipoprotein A1)
- ATP12A (ATPase H+/K+ transporting non-gastric alpha2 subunit)
- ATP4A (ATPase H+/K+ transporting subunit alpha)
- TNFRSF17 (TNF receptor superfamily member 17)
- SERPING1 (serpin family G member 1)
- CASR (calcium sensing receptor)
- CAT (catalase)
- CD34 (CD34 molecule)
- CEACAM5 (CEA cell adhesion molecule 5)
- CEACAM3 (CEA cell adhesion molecule 3)
- CEACAM7 (CEA cell adhesion molecule 7)
- CNC2 (Carney complex type 2, multiple neoplasia and lentiginosis)
- COL1A2 (collagen type I alpha 2 chain)
- COL11A2 (collagen type XI alpha 2 chain)
- CRP (C-reactive protein)
- CTSW (cathepsin W)
- DEFB1 (defensin beta 1)
- SLC26A3 (solute carrier family 26 member 3)
- ETFA (electron transfer flavoprotein subunit alpha)
- F2RL1 (F2R like trypsin receptor 1)
- FAAH (fatty acid amide hydrolase)
- FOXF1 (forkhead box F1)
- FOXF2 (forkhead box F2)
- GABPA (GA binding protein transcription factor subunit alpha)
- GDNF (glial cell derived neurotrophic factor)
- GPT (glutamic--pyruvic transaminase)
- GUCA2B (guanylate cyclase activator 2B)
- HFE (homeostatic iron regulator)
- HNF4A (hepatocyte nuclear factor 4 alpha)
- HRH2 (histamine receptor H2)
- IL6 (interleukin 6)
- CXCL8 (C-X-C motif chemokine ligand 8)
- IL10RA (interleukin 10 receptor subunit alpha)
- IL10RB (interleukin 10 receptor subunit beta)
- IL15 (interleukin 15)
- IL17A (interleukin 17A)
- IL18 (interleukin 18)
- ITPA (inosine triphosphatase)
- KRAS (KRas proto-oncogene, GTPase)
- LYZ (lysozyme)
- MPZ (myelin protein zero)
- MSD (microcephaly with spastic diplegia (Paine syndrome))
- MUC1 (mucin 1, cell surface associated)
- MUC6 (mucin 6, oligomeric mucus/gel-forming (gene/pseudogene))
- MUTYH (mutY DNA glycosylase)
- MYB (MYB proto-oncogene, transcription factor)
- MYO9B (myosin IXB)
- CEACAM6 (CEA cell adhesion molecule 6)
- NPY (neuropeptide Y)
- PAEP (progestagen associated endometrial protein)
- PCSK1 (proprotein convertase subtilisin/kexin type 1)
- PDGFRA (platelet derived growth factor receptor alpha)
- PMP22 (peripheral myelin protein 22)
- PON1 (paraoxonase 1)
- PON3 (paraoxonase 3)
- PPARG (peroxisome proliferator activated receptor gamma)
- PRKAR1A (protein kinase cAMP-dependent type I regulatory subunit alpha)
- PSG2 (pregnancy specific beta-1-glycoprotein 2)
- RAB27A (RAB27A, member RAS oncogene family)
- RARRES2 (retinoic acid receptor responder 2)
- RET (ret proto-oncogene)
- S100B (S100 calcium binding protein B)
- SCT (secretin)
- SLC6A4 (solute carrier family 6 member 4)
- SLC8A1 (solute carrier family 8 member A1)
- SPI1 (Spi-1 proto-oncogene)
- TFF1 (trefoil factor 1)
- TGFBR2 (transforming growth factor beta receptor 2)
- TGM2 (transglutaminase 2)
- TLR2 (toll like receptor 2)
- TSPAN8 (tetraspanin 8)
- VDR (vitamin D receptor)
- VIP (vasoactive intestinal peptide)
- VIPR1 (vasoactive intestinal peptide receptor 1)
- NR1I2 (nuclear receptor subfamily 1 group I member 2)
- CACNA1G (calcium voltage-gated channel subunit alpha1 G)
- PHOX2B (paired like homeobox 2B)
- NUP155 (nucleoporin 155)
- NOD1 (nucleotide binding oligomerization domain containing 1)
- SLC26A1 (solute carrier family 26 member 1)
- POLR3A (RNA polymerase III subunit A)
- TBC1D9 (TBC1 domain family member 9)
- POLR1A (RNA polymerase I subunit A)
- IL22 (interleukin 22)
- MLXIPL (MLX interacting protein like)
- MOCOS (molybdenum cofactor sulfurase)
- RCBTB1 (RCC1 and BTB domain containing protein 1)
- IFT122 (intraflagellar transport 122)
- COG6 (component of oligomeric golgi complex 6)
- PROK2 (prokineticin 2)
- EHMT1 (euchromatic histone lysine methyltransferase 1)
- RAMAC (RNA guanine-7 methyltransferase activating subunit)
- TAAR1 (trace amine associated receptor 1)
- CCDC26 (CCDC26 long non-coding RNA)
- CARMIL2 (capping protein regulator and myosin 1 linker 2)
- SLC9C1 (solute carrier family 9 member C1)
- GOLGA6A (golgin A6 family member A)
- PRSS57 (serine protease 57)
- MIR155 (microRNA 155)
- MIR15A (microRNA 15a)
- MIR26B (microRNA 26b)
- MIR369 (microRNA 369)
- MIR375 (microRNA 375)
- HULC (hepatocellular carcinoma up-regulated long non-coding RNA)
- HOTAIR (HOX transcript antisense RNA)
- CCAT1 (colon cancer associated transcript 1)

Disease: Gastrointestinal Diseases
UMLS: C0017178
